LINC01429
Homo sapiens, Enrichr library lncHUB lncRNA Co-Expression

Set type: genes whose expression correlates most with the named gene across public RNA-seq samples
Resource: https://amp.pharm.mssm.edu/lnchub/

Genes (100):
ACTR3C, ADAM12, ADAM20, ADAM32, ADAMTS12, AGO3, ALMS1, ANKRD36, ANKRD36B, ANTXR1, ASH1L, ATXN1, BTBD18, CCDC7, CDH11, CDR1, COL11A1, COL12A1, DIP2C-AS1, DNAH14, DSPP, ELOA3BP, ELOA3DP, ELOA3P, ERV3-1,
FAP, GABPB2, GDAP2, GJA9, GPR52, GXYLT2, H2BC18, HIVEP1, INHBA, ITGA11, KMT2C, KMT2E, KPNA6, MXRA5, NBPF12, NBPF19, NBPF26, NOTCH2NLA, NUTM2B, OCLM, OR1E2, OR1L4, OR1L6, OR2A2, OR2AE1,
PBOV1, POU5F2, PRRC2C, PRSS37, QSER1, RASAL2, SLC9C1, SPATA12, SPATA31G1, SPDYE1, SPDYE16, SPDYE2, SPDYE21, SPDYE2B, SPDYE5, SUMO4, TAB2, TAS2R3, TAS2R4, TDRD1, USP17L10, USP17L11, USP17L12, USP17L13, USP17L15,
USP17L17, USP17L18, USP17L19, USP17L20, USP17L21, USP17L22, USP17L23, USP17L24, USP17L25, USP17L26, USP17L27, USP17L28, USP17L29, USP17L30, USP17L5, USP17L7, VPS13B, ZBED6, ZNF460, ZNF571, ZNF587B, ZNF793, ZNF814, ZNF841, ZSCAN20
